Organism: Caenorhabditis elegans
Source: WormEnrichr library GO Molecular Function 2018
Set type: genes annotated to a Gene Ontology molecular function

Genes (23):
- unc-77 (Sodium leak channel NALCN)
- pept-3 (Peptide transporter 3)
- pkd-2 (Polycystin-2)
- tmc-1 (Transmembrane channel-like protein 1)
- pezo-1 (Piezo-type mechanosensitive ion channel component 1)
- cup-5 (Polycystin cation channel PKD1/PKD2 domain-containing protein)
- ncx-4 (Sodium/calcium exchanger membrane region domain-containing protein)
- kqt-1 (Potassium voltage-gated channel subfamily KQT member 5)
- ocr-1 (ANK_REP_REGION domain-containing protein;Ion transport domain-containing protein)
- egl-2 (Potassium voltage-gated channel protein eag)
- cca-1 (Voltage-dependent T-type calcium channel subunit alpha)
- mcu-1 (Calcium uniporter protein, mitochondrial)
- ocr-2 (Ion transport domain-containing protein)
- ncx-5 (Sodium/calcium exchanger membrane region domain-containing protein)
- kqt-3 (Potassium voltage-gated channel subfamily KQT member 1)
- osm-9 (Ion transport domain-containing protein)
- ocr-3 (Ion transport domain-containing protein)
- ocr-4 (Ion transport domain-containing protein)
- unc-80 (Protein unc-80)
- sup-9 (Two pore potassium channel protein sup-9)
- flr-1 (amiloride-sensitive sodium channel family protein)
- lov-1 (Location of vulva defective 1)
- unc-8 (Degenerin unc-8)

Set: cation channel activity (GO:0005261)
